Organism: Mus musculus
Source: Gene Ontology annotations
Aspect: biological process
Evidence codes: IEA electronic annotation; IGI genetic interaction; IMP mutant phenotype

Genes annotated directly (21):
- Ccbe1 (collagen and calcium binding EGF domains 1): acts upstream of or within, IMP PMID:24733830
- Chrna4 (cholinergic receptor, nicotinic, alpha polypeptide 4): acts upstream of or within, IMP PMID:21606356
- Chst11 (carbohydrate sulfotransferase 11): acts upstream of or within, IMP PMID:16079159
- Dach1 (dachshund family transcription factor 1): acts upstream of or within, IMP PMID:11238885
- Edn1 (endothelin 1): acts upstream of or within, IMP PMID:10626068
- Ednra (endothelin receptor type A): acts upstream of or within, IMP PMID:10626068; IMP PMID:9449664
- Flt4 (FMS-like tyrosine kinase 4): acts upstream of or within, IMP PMID:24733830
- Fut8 (fucosyltransferase 8): acts upstream of or within, IMP PMID:16236725
- Hoxa5 (homeobox A5): acts upstream of or within, IMP PMID:15295088
- Mafb (MAF bZIP transcription factor B): acts upstream of or within, IMP PMID:14513037
- Man1a2 (mannosidase, alpha, class 1A, member 2): acts upstream of or within, IMP PMID:17121831
- Man2a1 (mannosidase 2, alpha 1): acts upstream of or within, IGI with Man2a2 PMID:16754854
- Mapk8ip3 (mitogen-activated protein kinase 8 interacting protein 3): acts upstream of or within, IMP PMID:12897243
- Mecp2 (methyl CpG binding protein 2): acts upstream of or within, IMP PMID:11242117
- Ndn (necdin, MAGE family member): acts upstream of or within, IMP PMID:12629158
- Ndst1 (N-deacetylase/N-sulfotransferase (heparan glucosaminyl) 1): acts upstream of or within, IMP PMID:10664446; IMP PMID:10852901
- Pbx3 (pre B cell leukemia homeobox 3): acts upstream of or within, IMP PMID:15466398
- Sftpc (surfactant associated protein C): involved in, IEA
- Tas2r108 (taste receptor, type 2, member 108): acts upstream of or within, IMP PMID:21606356
- Tlx3 (T cell leukemia, homeobox 3): acts upstream of or within, IMP PMID:10700185
- Traf4 (TNF receptor associated factor 4): acts upstream of or within, IMP PMID:10934170

Further genes annotated to more specific terms (37):
- Fkrp (fukutin related protein)
- Spef2 (sperm flagellar 2)
- Col6a1 (collagen, type VI, alpha 1)
- Spag6l (sperm associated antigen 6-like)
- Odad4 (outer dynein arm complex subunit 4)
- Tcf15 (transcription factor 15)
- Cfap43 (cilia and flagella associated protein 43)
- Adrb2 (adrenergic receptor, beta 2)
- Tnnc1 (troponin C, cardiac/slow skeletal)
- Cfap54 (cilia and flagella associated protein 54)
- Hipk2 (homeodomain interacting protein kinase 2)
- Gaa (glucosidase, alpha, acid)
- Rab3a (RAB3A, member RAS oncogene family)
- Vangl1 (VANGL planar cell polarity 1)
- Ccdc88c (coiled-coil domain containing 88C)
- Jag2 (jagged 2)
- Ttll1 (tubulin tyrosine ligase-like 1)
- Hps1 (HPS1, biogenesis of lysosomal organelles complex 3 subunit 1)
- Dnah9 (dynein, axonemal, heavy chain 9)
- Ndufs4 (NADH:ubiquinone oxidoreductase core subunit S4)
- Ddit3 (DNA-damage inducible transcript 3)
- Adam29 (a disintegrin and metallopeptidase domain 29)
- Bloc1s6 (biogenesis of lysosomal organelles complex-1, subunit 6, pallidin)
- Nek10 (NIMA (never in mitosis gene a)- related kinase 10)
- Zfand5 (zinc finger, AN1-type domain 5)
- Adh5 (alcohol dehydrogenase 5 (class III), chi polypeptide)
- Stk40 (serine/threonine kinase 40)
- Kdm6a (lysine (K)-specific demethylase 6A)
- Stard7 (StAR related lipid transfer domain containing 7)
- Selenon (selenoprotein N)
- Ap3b1 (adaptor-related protein complex 3, beta 1 subunit)
- Cfap221 (cilia and flagella associated protein 221)
- Ywhaz (tyrosine 3-monooxygenase/tryptophan 5-monooxygenase activation protein, zeta polypeptide)
- Spag16 (sperm associated antigen 16)
- Dcaf11 (DDB1 and CUL4 associated factor 11)
- Hmga1 (high mobility group AT-hook 1)
- Ecel1 (endothelin converting enzyme-like 1)

GO term: respiratory gaseous exchange by respiratory system
The process of gaseous exchange between an organism and its environment. In plants, microorganisms, and many small animals, air or water makes direct contact with the organism's cells or tissue fluids, and the processes of diffusion supply the organism with dioxygen (O2) and remove carbon dioxide (CO2). In larger animals the efficiency of gaseous exchange is improved by specialized respiratory organs, such as lungs and gills, which are ventilated by breathing mechanisms.
Identifier: GO:0007585
Parent terms: is a multicellular organismal process
Child terms with annotated genes: respiratory system process (41)
